Organism: Homo sapiens
Source: Harmonizome dataset COMPARTMENTS Curated Protein Localization Evidence Scores
Set type: cellular component
Association: protein-cellular component associations by integrating evidence from manual literature curation
Measurement: association by literature curation

Genes (63):
ART1, SYNE1, SYNE2, SRI, JPH1, HRC, ATP2A1, ATP2A2, ATP2A3, S100A1, AKAP6, CCDC78, SLN, TRDN, RYR3, RYR1, SPOCK1, CASQ2, GSTM2, ASPH, RYR2, CASQ1, FKBP1A, NOS1, JPH4,
TMEM38B, DMPK, CHERP, THBS4, THBS1, TMEM38A, JPH2, JPH3, SRL, PLEC, PLN, IRAG1, ITPR2, FKBP1B, CALR, CALU, CAMK2D, CAMK2G, CAMK2B, TMEM109, HAX1, JSRP1, ANK1, FLNC, CA4,
ITPR1, FABP3, NOL3, ANK3, CACNA1S, AGL, POMT1, CACNA2D1, RTN2, DHRS7C, SAR1A, DTNBP1, CACNB1

Gene set: sarcoplasm
The cytoplasm of a muscle cell; includes the sarcoplasmic reticulum. (Gene Ontology, GO_0016528)
